chemical compound accumulation: decreased ((1->3)-beta-D-glucan)
Candida albicans SC5314, Candida Genome Database phenotype annotations

Parent terms: is a chemical compound accumulation: decreased

Genes whose perturbation gives this phenotype (1):
- SMI1 (Smi1p): null, heterozygous diploid, classical genetics PMID:21666076
